GO term: DNA repair-dependent chromatin remodeling
Species: Candidozyma auris
Database: Gene Ontology annotations
Description: A chromatin remodeling process that allows DNA repair enzyme to access genomic DNA and repair DNA lesions.
Identifier: GO:0140861
Synonyms: DNA damage-dependent chromatin remodelling
Parent terms: is a chromatin remodeling; part of DNA damage response
Aspect: biological process
Evidence codes: IEA electronic annotation

Genes annotated directly (1):
- B9J08_003814: acts upstream of or within, IEA
